Organism: Homo sapiens
Source: Enrichr library Rummagene kinases
Set type: gene sets mined from supplementary tables of open-access papers
Resource: https://rummagene.com/

Genes (919):
S1PR1, PDK4, SERPINB1, HR, HID1, GLB1L2, EIF4ENIF1, SLC6A17, GDPD5, WDR17, NR2F2, RAB3IL1, N4BP1, PTAFR, PKD1L3, KIF1A, NOS1, DHX58, FAM90A5, NKX1-2, FUCA1, ZCCHC8, FAM90A10, TNFRSF10D, CPNE7,
FGFR1, GIMAP8, LCK, KIF19, RPL31, MLXIPL, ITIH5, LRRC37A2, HOXC11, SPAG11A, PTGR1, DRC3, FAM90A18, KIF7, TENM2, ABLIM2, GP5, OBSCN, TRADD, HOPX, FAM90A24, PPL, BAIAP2, FGF13, PPP1R36,
GPR37, GRIP2, FAM90A17, FAM90A14, TNFSF12-TNFSF13, LHX3, RAB11FIP4, CA10, GASK1A, TAF6L, ASTN2, NANOS3, EPSTI1, EEF1A2, CLIC6, ST8SIA5, TPO, SPAG16, CGAS, SDF4, GPR150, SLC6A7, PTPN9, PDE3A, CALHM3,
MVP, TNNT3, PLCH2, EPB41L4A, SLC47A2, ADORA2B, PHRF1, HOXA11, MOCOS, EVX2, WNT11, MEF2B, ARPP21, RBBP8NL, DLGAP3, USE1, LCN15, ST6GAL2, PIK3R5, PAK6, CDK5R2, BRINP1, LAMA1, ATG2A, DMRT2,
HOXC5, SIGLEC15, SDK1, DPY19L2P2, FRMD4A, ABR, CAPN12, CRELD2, ARC, ZFTA, FAM90A9, CABP1, PTPRF, THSD7B, CYB5D2, CA12, KIRREL2, SLC45A1, IL17D, SERP2, EGR4, ZNF469, SBK2, MBP, CHD7,
FZD10, EML1, COL4A2, CXCR2, CIITA, ATP10A, RGL3, NKAIN3, P2RX1, CRHR2, AFAP1, FGF14, ADCY1, VWC2, FOXK1, HPSE2, HIP1, EN2, VIL1, GPAT3, NKX2-8, TTBK1, CNN2, PHETA2, TFAP2C,
WNK2, SLC22A3, PCSK2, PDGFA, HEXIM2, SYNDIG1, GID8, KBTBD11, MEIS3P2, RADIL, CDH23, SEMA3F, ITGBL1, MCIDAS, NLGN4X, FAM90A19, TRPM4, BMP8A, PTPRN, LRP3, MED16, FZD1, LINGO4, SPEF1, CSPG4,
XDH, STAC3, CRBN, COX19, GNAI1, SPAG11B, CACNG4, LRRC14B, SCRT1, IFIH1, IPMK, SLC12A5, PGP, SIX6, MUC5B, INSM1, OCIAD2, CCDC177, CHD5, MAF, KCNH2, DISP3, CACNG3, NBEAL2, GIPC2,
ITGA3, MBLAC2, EGFL6, MEIS3, DDHD1, SNX22, CTNND2, LRRC8E, CXCL14, MAFB, ABCA7, IGSF9, PRLHR, COL9A2, TNFRSF10C, COL1A1, PPP1R3G, MAP7, TMPRSS6, NMBR, KANK3, TNFRSF10B, FAM171A1, BHLHE23, FOXD4L4,
NEURL1, JAK3, DLX2, PSCA, MRTFB, KCNK4, NR2F1, PCDHB3, TELO2, OLFM2, BFAR, TRIL, ZNF688, PLCG2, KLF16, GRIK5, TRPV3, CELF4, RIMS3, PSRC1, ZSWIM5, NR1H2, ZNF689, OSCAR, ZSCAN21,
SRRM4, SOX8, NFATC4, ADAMTS10, ZNF462, CD37, FZD9, ITGAM, CRTAC1, GRIN2C, BORCS6, OAS2, NPTX2, NUDT11, NPM2, TFAP2B, CYP1A2, LHX1, LRG1, FKBP5, RPL13, MGAT3, KCNG1, ADAMTS4, BORCS8-MEF2B,
HCN4, RBL1, CLDN19, LOXL2, DNER, ZIK1, PDLIM1, KALRN, CELSR1, KCNA7, HMX1, EVX1, BEND5, KIF1C, COL20A1, LAMA3, LIN28A, TAFA5, SLC26A8, SASH3, BMP7, CRKL, MAPK14, GATA4, TSPAN18,
SNX20, RXRA, FAM90A13, BUB1B-PAK6, PCIF1, MYH7, KNDC1, ENDOV, CIDEA, AMN, GAK, PSMB1, RAB5A, PDX1, SYT7, SORCS1, CYP26B1, RFX7, IL16, NEBL, PIGQ, FGF12, TRMT1, GREB1, GSTP1,
SLC1A2, WNT2, PAPLN, PPFIA1, SMCR8, GAS6, FNDC1, PCED1B, PDZD2, PLXNA4, AKAIN1, TNFSF12, DLGAP4, TRPC6, TMEM102, HSPB7, LRRC26, NVL, ECEL1, TTN, KCNK13, CD68, ASIC3, CYP4F22, PHOX2B,
LZTS1, DCAF4L2, TMEM151B, FIBCD1, BCL2L2, DUSP4, FOSB, LPAR3, CACNA1I, SKOR2, ZNF362, CLDN23, FOXA1, FOXD4L6, NTN1, PTOV1, CEND1, SLC4A2, IGSF21, UBN1, SHISA9, AFF3, NDRG1, PIF1, NPB,
HOOK2, LHFPL4, EEPD1, NSMF, SOX2, PXDN, OPRK1, ACAA1, SLC35D3, PEX11G, ACHE, CHRNA4, FURIN, SHISA6, SALL1, GLYATL3, B3GNT6, NLGN1, CRYBG1, SDHAF3, TTC29, HELZ2, PKP4, F2, FAM90A7,
SLC52A2, LAMC3, RASGRP2, AIFM3, CROCC, ZNF414, GRIN2A, BICD1, DLGAP1, PISD, ANTKMT, OLIG1, TRIM68, PHF21A, FOXD4, CLK3, MYCN, LFNG, OR2Z1, TH, IRX6, TRIM15, TNFRSF10A, NOBOX, SLC16A11,
ALG3, REM2, LYPD3, ANK1, SFRP2, MMP9, TNK2, MYLK3, TRIM61, COMMD6, CDC42EP5, RAP1GAP2, NPW, TTLL13, HOXB5, RGCC, DNAH1, LMNB2, DYNLRB2, FRAS1, U2AF2, AQP3, UNKL, GJB3, EPHB6,
MAP2K7, TFCP2L1, TMC4, TMEM200C, SGK2, LRP8, SRRM3, RNF223, LZTR1, HSPA12B, PLPP4, CARHSP1, OGFOD2, ZNF880, RTP1, SDR16C5, PCDH17, TRMU, LGI3, TRPM2, AHR, MEGF6, KIF3C, SLC47A1, TBC1D2,
FBXO17, CYP11A1, LCN10, NMNAT2, UPP1, TJP2, ECE2, KRT84, ZMIZ2, SHANK1, COL5A3, GLB1L3, SCN3B, HOXA9, SLC25A27, FAM90A1, SLIT1, GRIK2, FAM184B, SND1, KCP, ELF3, SEZ6L2, DPP6, TOX2,
MB, MEFV, FAM90A23, DCAF4, SAMD11, ADRA1B, UROC1, PNPLA7, CRACDL, HES3, GJC3, CCDC74B, RASL10A, ARL5C, FAM90A2P, KCNK10, FAM90A22, LGI4, MVB12A, SYT13, FEZF2, MAST4, DOCK1, SMAD9, WHRN,
LCN8, SSC5D, LRRC37A, GRAP2, CD7, AHCY, PGR, RNF26, CXCL3, TERT, STK33, DPY19L2P1, CDH3, MAPK4, PFN1, KLF17, SPNS1, LRRC37B, CPEB2, TLCD3B, ASCL4, DCAF4L1, NLRP12, LRRK1, DNAJA4,
DHRS3, GLCCI1, RNF43, GSX1, LIF, TRIM46, BMP8B, DPYSL2, ARHGEF1, CLVS2, NKX2-4, MORN1, SLC3A2, KCNG3, ZGPAT, BMP2, LTK, ASGR2, CPSF1, NIPAL2, SEMA4C, CFAP90, IL1R1, CBLN1, CCDC13,
KIDINS220, NDST1, SLC4A8, NEK4, IL22RA1, CDKN1C, SLC6A12, SRRM1, SP6, RASAL1, CCDC71L, NOD2, SGSM2, SEMA3B, NALF2, ULBP3, TRIM14, GZMM, ASAP2, MAP3K19, FCRL5, RNF112, CHRNB2, CERK, MAL2,
KCNK6, KCNJ18, BICRA, SLC52A1, RFXANK, TIAM2, FREM2, FOXD4L5, FOXD4L1, KDM6B, DHRS7C, ITPKB, CRB2, CXCL1, ALK, MEIS3P1, PKLR, IQSEC3, CPNE5, CYB5D1, TMEM108, PLEKHG5, TBC1D9B, KLF14, TTLL10,
CPEB1, PTGDS, KCNJ12, FOXD4L3, NLGN4Y, FBXO43, RBPMS2, TMEM132E, SLC35F1, ULBP1, FAM219B, WRAP53, SLC6A2, TBX2, ALDH1A3, CLDN14, FOXL2, CCDC33, MGAT5B, CX3CL1, DNMT1, FAM90A8, CCDC74A, NFRKB, FLT4,
LPCAT4, GNB4, GARIN5B, TTC39C, FGF3, ADGRB1, SRRT, CARD11, LRRC43, PGAP4, MAPK8IP3, KLHL18, SLC16A14, CRISPLD2, ZNF574, ULBP2, NUDT10, NECTIN1, POU4F2, ADARB2, LRFN2, COL23A1, KLRG2, PDGFB, D2HGDH,
LRAT, LONP1, HOXC13, FCER2, ISL1, KCNB2, UNC13A, BHLHA9, PRRT2, BEND4, CPXM2, COL16A1, HYDIN, DBX1, NEU2, OLFM1, EVC2, MEIOB, HDAC5, FAHD1, SRMS, TMEM132D, METTL24, NECTIN4, GLB1,
BNC1, GPR27, BMP3, FBXL16, MUCL3, INTS8, DNAH9, OTULINL, SIGIRR, ISLR2, HIF3A, PLXNA2, GNB5, DENND2C, SYNPO, SALL4, SLC6A20, GNAL, DLG4, CAPN15, DHDDS, ZNF217, PHC1, DPPA5, ACP5,
PTH1R, GJA8, TENT5B, SLC29A4, SDC2, AJAP1, IRX2, TAMALIN, SEPTIN4, PROB1, APH1A, HES6, ANXA3, TMEM150B, RGS12, WNT10A, FBXL15, KRT19, ATP2A3, AMBRA1, GAS2L2, PRR18, ARHGEF18, CAMTA2, ENPEP,
SEMA5A, ZNF280D, LHPP, IGFALS, NPNT, JARID2, ACOX2, FRMPD4, TRANK1, ANKRD24, DLX5, BCAS1, LAMP3, CRYM, ATP8A2, MAP3K10, BTBD2, CIAO3, POGK, ZFR2, ILDR1, MON1A, BRSK1, MYBBP1A, HDGFL2,
NFATC1, FAM90A12, LUC7L, ZBTB48, ATRNL1, GTPBP3, CACNA1B, GALNT17, NFIX, LARGE2, CTTN, CHRDL1, NLGN3, ZNF317, EMX2, PCDHGA2, SMURF1, PDLIM3, CARD10, LRRC37A3, B3GNT3, SP8, CFAP161, FAM90A26, FCRL3,
DNAJC6, EPB41L3, RWDD2A, MTCL1, PTPRT, GABRA5, LRFN1, ANKRD63, GRIN2D, KCNA1, CITED4, DLK1, ACCS, ENTPD8, C2CD4A, ZNF213, CXCL2, CTNNA2, DNAH17, SCAND1, DSP, RIPK3, TDRD9, GUCY2D, RAPGEFL1,
ESPNL, SPEG, NFASC, GREB1L, PSD, CACNA1G, FAM90A27P, ADGRF3, EYA2, SLC16A13, ABCG4, TMEM235, GRB2, APCDD1, ARHGAP33, ANKEF1, MUC2, CNP, SLX4, VAX1, ITPR3, HTR7, PCDH10, MOV10, SOX18,
DPY19L2, FOXD2, SMIM20, S100A13, CLEC14A, PI16, FOXD3, WFIKKN2, PICK1, ITPRID1, ARSI, COL9A3, VCL, ZBTB7C, KIAA1614, PRF1, GUCY2F, TSPOAP1, SIRT2, BCL11B, GATA5, ATF6B, ESR1, PDLIM7, PENK,
ECE1, TMEM39B, H1-7, PLCD1, GPR176, GABRA2, GPR55, LTB4R2, MMP17, FAM90A15, PTPRJ, RER1, PCDHGA8, PSMG3, JPH4, PRKCE, RERE, FAM90A20, SYT5, ANO8, ACE, POM121L12, ZFC3H1, IRF5, FAM90A16,
MARK2, ITGAE, BCL2L10, CACNA1E, CACNA1C, GPC6, SH3BGRL2, LYN, PPP1R13L, SACK1H, PDLIM2, DNAH10, BEGAIN, NACAD, TLX3, CYP27A1, MARVELD3, TCHH, HHIPL1

Gene set: PMC8564895-jciinsight-6-132335-s029.xlsx-Vec sPIF DM CpGs-Unnamed 6 DMPK
Study: PMC8564895
